microRNA set: Follicle-stimulating hormone (FSH)
Species: Rattus norvegicus
Database: miEAA, SM2miR mature

microRNAs (2):
- rno-miR-29a-3p
- rno-miR-30d-5p
